Organism: Homo sapiens
Source: Harmonizome dataset GO Molecular Function Annotations 2023
Set type: molecular function
Association: gene-molecular function associations from curated gene annotations
Measurement: association by literature curation

Genes (17):
IDE, LAPTM5, DNAJC2, TP53BP1, PEX6, PEX1, SQSTM1, USP15, ANKRD13A, RNF169, ANKRD13B, ANKRD13D, FSCN1, FAAP20, VCP, DNAJB2, UIMC1

Gene set: ubiquitin-dependent protein binding
Link: http://amigo.geneontology.org/amigo/term/GO:0140036
